Transcription factor: MZF1 (myeloid zinc finger 1)
Species: Homo sapiens
Database: ChEA3 tissue library, liver
Content: genes co-expressed with the factor in samples of this tissue

Co-expressed genes (300):
LENG8, GIGYF1, TSC2, TYK2, ZNF862, IDUA, RTEL1-TNFRSF6B, ANO8, TUBGCP6, GLI4, ENGASE, YJU2B, PILRB, INO80E, ADAMTS10, MIB2, FBXL8, PCED1A, CROCC, STAT6, HIP1R, RP11-5A19.5, CRIPAK, ZFTRAF1, MAU2,
KAT2A, CCDC57, LZTR1, ZMIZ2, TELO2, MAN2C1, KIFC2, TTLL3, TMEM259, QTRT1, MRI1, CLASRP, WDR90, RNF207, FAM229A, UVSSA, LRRC14, NSUN5P1, E4F1, LTBP3, D2HGDH, NPIPB3, EXD3, POLM, GAK,
AHSA2P, JMJD7-PLA2G4B, FAAP100, TAFAZZIN, SAFB2, ZNF444, INPP5E, SLC27A1, SH2B1, MBD6, TMEM184A, ZC3H3, NPEPL1, NOXA1, NPIPB5, PKD1P6, TEPSIN, HEXD, NPIPA1, PKD1, GGA1, SLC12A9, FLYWCH1, HSF4, TBC1D17,
RECQL5, RAB11B, RP4-800G7.2, C1orf159, RFX1, SNRNP70, SH3GLB2, BRAT1, PKD1P1, MAPK8IP3, CAPN15, MYO15B, LRCH4, BICRA, BRF1, MATCAP1, TSNARE1, BTBD2, DHX34, PLXNB2, ARRDC1, ZBTB7B, PRR14, ZNF783, WDR97,
PARP10, ANKMY1, RHPN1, FHIP2B, PLA2G6, MICALL2, CLK2, CACTIN, STX10, GABRE, ATG16L2, AKT2, ANKS3, ALS2CL, DOCK6, UCKL1, PRKD2, XAB2, RP11-514P8.6, LMNTD2, PIDD1, CXXC1, VMAC, RGL2, SYMPK,
CLCN7, DENND4B, UNKL, TPCN1, TNFRSF14, LY6G5B, ALDH16A1, RNF44, FASTK, NISCH, NUMA1, STAG3L5P, MAP3K10, INTS3, SLC38A10, MAP2K7, SUGP2, GABBR1, RP11-206L10.2, GATD1, REXO1, NOL3, PPP1R12C, CDK10, KCNC3,
GTF2IP13, CAPS, ASB16, CC2D1A, HDAC10, IQCE, RHOT2, EML3, TBCD, RABL2A, DYRK1B, TMEM63A, SGSM2, KMT5C, ARRDC2, PLEKHM1P1, FCSK, PPP1R13L, ZDHHC8, SF1, TMEM198B, STK36, GTF2IP20, P2RY11, SIN3B,
ZNF276, ARAP1, AJM1, AGAP3, LTBP4, MED25, ATF6B, TAOK2, FBXW4, SLC16A8, MROH1, COQ8B, TJAP1, FAM193B, UPK3BL1, WASH7P, TNRC18, IFFO1, TMEM175, CAPN10, TRABD, ANKZF1, CRTC1, ZNF251, RP11-274B21.3,
EME2, WDR13, IFT140, SRCIN1, CRTC2, PPIL2, AC138969.4, ZNF580, GOLGA8B, FZR1, ZNF672, IGSF8, MGRN1, PLXNB1, RXRB, WASH2P, ADCK5, CDK5RAP3, RP11-1212A22.1, ABCA2, ULK3, POGZ, PPP1R16A, PACS2, MUM1,
APBA3, ZNF358, SHROOM1, FAM156A, IRF3, ZNF692, KIFC3, LTBR, WIZ, FBF1, ZNF76, MED15, TLE5, NADSYN1, STRN4, ABCB8, PNKP, BORCS8, TSPOAP1, TNS2, ARHGEF10L, DUS3L, SRRM2, TNFRSF25, CNOT3,
RP11-958N24.1, CYBC1, AP000347.2, CCDC40, DNAH1, PROSER3, INTS11, TRIM56, DOT1L, POLRMT, CYTH2, WNK2, SFSWAP, DPH1, PPP1R37, SBNO2, FBRSL1, WHRN, GSDMD, MAP3K6, TYMP, USF2, ATG4B, ZNF335, PABPC1L,
AFG3L1P, MICAL3, NPIPB11, RP11-231C14.4, MLXIPL, SH3GL1P3, HDAC7, SSH3, BAIAP3, AC093838.4, GAA, NEIL1, ASIC3, SOD3, INO80B, PPP5C, CEP164, KLHDC4, ZNF767P, EPN1, CICP14, CCDC9B, KCTD13, SCRIB, VPS28
